GO term: GMP metabolic process
Species: Danio rerio
Database: Gene Ontology annotations
Description: The chemical reactions and pathways involving GMP, guanosine monophosphate.
Identifier: GO:0046037
Synonyms: GMP metabolism
Parent terms: is a purine ribonucleotide metabolic process; is a purine ribonucleoside monophosphate metabolic process
Child terms with annotated genes: GMP biosynthetic process (5)
Aspect: biological process
Evidence codes: IBA biological aspect of ancestor; IEA electronic annotation

Genes annotated directly (2):
- guk1a (guanylate kinase 1a): involved in, IEA
- nt5c2b (5'-nucleotidase, cytosolic IIb): involved in, IBA

Further genes annotated to more specific terms (5):
- impdh2 (inosine monophosphate dehydrogenase 2)
- impdh1b (inosine monophosphate dehydrogenase 1b)
- prtfdc1a (phosphoribosyl transferase domain containing 1a)
- impdh1a (inosine monophosphate dehydrogenase 1a)
- gmps (guanosine monophosphate synthase)
